Organism: Homo sapiens
Source: ENCORI (starBase), predicted sites supported by Argonaute CLIP-seq

Targets (1087):
AAR2 ABCA1 ABCG2 ABHD10 ABHD5 ABI2 ABL1 ABL2 AC005192.1 AC091167.2 ACBD5 ACSL3 ACSL4 ACTG1 ACTR3B ADAM10 ADAMTS5 ADAR ADCY9 ADD3 ADIPOR2 ADNP AFF4 AFG2B AGL
AGO1 AGPS AHNAK AIG1 AKAP11 AL049844.1 AL135905.2 AL365205.1 ALCAM ALG9 ALKBH5 AMFR AMOTL1 ANKFY1 ANKRD1 ANKRD17 ANKRD49 ANKRD50 ANKRD52 ANO6 ANP32E AP000295.1 AP000944.5 AP5M1 APBB2
APH1B APMAP APOLD1 APPBP2 APPL1 ARB2A ARCN1 ARF4 ARFGEF2 ARFGEF3 ARGLU1 ARHGAP19 ARHGAP5 ARHGEF39 ARHGEF7 ARID1A ARK2N ARL6IP6 ARMCX5 ARRDC3 ARSB ARSK ASAP1 ASPH ATAD2
ATL3 ATOSB ATP13A3 ATP6V1A ATP6V1B2 ATP6V1E1 ATP9A ATPAF1 BACE1 BACH1 BAZ2A BBX BCAS1 BCAT1 BCL2L2 BCORL1 BLMH BLTP1 BLTP3A BMPR2 BNIP3L BOD1L1 BPNT2 BRIP1 BRWD1
BTBD10 BTBD7 BTN2A1 BTN3A1 C12orf75 C18orf32 C1orf198 C2orf68 C5orf22 C5orf24 C6orf89 C8orf33 CACNA2D1 CALCOCO2 CALD1 CALM3 CAMK2D CAMLG CAPRIN1 CARD8 CAV1 CAV2 CBL CBX1 CBX6
CCDC117 CCDC47 CCDC6 CCDC88A CCND1 CCND2 CCNG1 CCNG2 CCNT2 CCNYL1 CCR7 CCSER2 CCT4 CD276 CD46 CD53 CD59 CDC123 CDC14A CDC27 CDC42EP2 CDC50A CDCA5 CDCA7 CDH13
CDH2 CDK17 CDK19 CDK5R1 CDK6 CDKN1B CDKN2B CDS2 CDYL CDYL2 CEBPG CENPQ CEP192 CEP78 CERS6 CHD1 CHD4 CHD9 CHDH CHML CHMP4B CHORDC1 CHP1 CKAP2 CLCN6
CLDND1 CLIC4 CLPX CMPK2 CNIH1 CNOT8 COPS7A COQ10B COQ7 CORO1C COX19 CPEB3 CPNE3 CPOX CPSF2 CPSF7 CPT1A CRBN CREB3L2 CREBBP CREBRF CSNK1A1 CTDSPL CTDSPL2 CTNNA1
CTNND2 CUL5 CYB5R4 CYBRD1 CYTH3 DAB2 DAPK1 DCAF17 DCBLD1 DCBLD2 DCK DCP2 DCTN5 DCTN6 DCUN1D4 DDX17 DDX20 DDX21 DDX3X DDX3Y DEK DELE1 DENND1A DENND6A DESI2
DFFB DHX34 DIAPH1 DICER1 DIPK2A DIRAS1 DMD DNAJB14 DNAJB2 DNAJB4 DNAJB9 DNAJC13 DNM1 DNTTIP2 DPT DPY19L4 DPYSL2 DR1 DRAM2 DSG2 DST DSTYK DTNA DUSP3 DVL3
DYNC1LI2 E2F7 EBF1 ECD ECT2 EDC3 EDEM1 EDEM3 EDIL3 EDNRA EEA1 EFNB3 EGLN3 EHD2 EIF1AX EIF5 ELK4 ELMOD1 ENC1 ENDOD1 ENSA EPB41 EPG5 EPS15 ERCC6
ERMP1 ERRFI1 ESR1 ETNK1 ETV3 EXOC5 EXOSC6 EZR FADD FAM107A FAM135A FAM168B FAM199X FAM217B FAM219B FAM3C FAS FBXL3 FBXL4 FBXW11 FBXW2 FGF1 FHIP2A FIGNL1 FILIP1L
FLOT2 FOXA1 FOXJ3 FOXM1 FOXO1 FRS2 FRYL FUBP1 FYTTD1 FZD4 G3BP1 GABARAPL2 GALNT1 GAN GAPVD1 GATM GCC2 GCLC GCNT4 GDA GFPT1 GID8 GIGYF1 GIGYF2 GIT2
GK5 GLRB GLT8D1 GMCL1 GMFB GNAS GNB4 GNB5 GNPTG GOLGA3 GOLGA4 GOLGB1 GOT1 GPATCH2 GPHN GPM6A GPR176 GPRC5A GPRC5B GRB10 GRIN1 GSTK1 GSTO1 GSTO2 GTF2E1
GYG1 H2AZ2 H3-3B HACD2 HEATR1 HELQ HERC4 HIC1 HIF1A HIPK1 HMCES HMGA1 HMGA2 HMGB1 HMGB2 HMGXB4 HNRNPC HNRNPH2 HNRNPU HOMER1 HOXA9 HS6ST2 HSF2 HSP90AA1 HSPD1
HSPG2 HTR2A HYCC2 IBTK IDI1 IER5 IFRD1 IFT70A IFT80 IGF1R IGF2BP1 IKBIP IKZF5 IL10RB IL17RE IMPA1 IMPA2 INPP5F INSR INTS8 IPO7 IPO9 IPPK IQGAP1 IRF4
IRS2 ITGA4 ITGAV ITGB3 IWS1 JKAMP JMJD1C KAT7 KCNJ3 KDELR2 KDM2A KHNYN KHSRP KIDINS220 KLF11 KLF13 KLF3 KLHL15 KLHL28 KMT2C KPNA3 KPNA4 KPNB1 LAMC1 LARP1B
LARP4B LATS1 LATS2 LCLAT1 LCORL LDB2 LDB3 LEMD3 LEPROTL1 LETMD1 LGR4 LIPA LMBR1 LMBRD2 LNPEP LNPK LNX2 LONP2 LONRF2 LOX LPGAT1 LPL LPP LRP1 LRPAP1
LRRC8C LSP1 LTAP1 LTN1 LUC7L LUC7L3 LY75 LYSMD3 LYVE1 MACROH2A1 MAD2L1BP MAFG MAK16 MALL MAN1A2 MAP1B MAP3K9 MAP9 MAPK1 MAPK14 MAPK8 MAPK9 MARCHF7 MARCHF8 MAST3
MAST4 MATR3 MBNL3 MCFD2 MCL1 MECOM MED13L MET METTL21A MEX3A MEX3C MFAP3 MGAT4A MICU3 MID1 MIDEAS MIER1 MIER3 MIMS1 MINDY2 MINPP1 MLLT6 MMD MME MMP1
MMP16 MN1 MORC3 MPZL1 MRFAP1 MRPL19 MRPL57 MRPS30 MRPS35 MRTFB MSANTD3 MSANTD4 MSN MTCH1 MTFR1 MTMR2 MTMR9 MTPAP MTPN MTR MTRR MTURN MTUS1 MTX2 MTX3
MXI1 MXRA5 MYCN MYEF2 MYH9 MYLIP MYO5C MYO6 MYZAP NAA25 NAA40 NADK2 NAGA NAGPA NAPB NAPG NCEH1 NCOR1 NDEL1 NDRG3 NDUFC2 NDUFS1 NEBL NECTIN1 NEDD4
NEFL NEMP1 NEXMIF NFAT5 NFIA NFIB NFIC NGRN NHLRC2 NIBAN2 NID1 NID2 NIPBL NOB1 NOL8 NOLC1 NOVA1 NPTN NR1D2 NR2C2 NR4A2 NRAS NRP1 NSA2 NSD2
NSG1 NT5C3A NUCB1 NUCKS1 NUFIP2 NUP107 NUP153 NUP205 OAS3 ONECUT2 OPTN ORC6 OSBP OSBPL11 OSBPL8 OSGIN2 OSTC OTUD1 OTUD4 OXR1 P4HA1 P4HA2 PAFAH1B1 PAK2 PAMR1
PAN3 PAPSS2 PARD3B PBX1 PCDH18 PCDH9 PCGF3 PCGF5 PCLO PCMT1 PCMTD2 PCNP PCYOX1 PDE12 PDE3A PDE4B PDE4D PDGFC PDIK1L PDK4 PDPR PDS5B PEAK1 PEG10 PELO
PEPD PERP PFAS PGAP1 PGAP4 PGM2L1 PHACTR2 PHAX PHC3 PHF20L1 PHF3 PHF6 PHLPP2 PHTF2 PIGA PIGC PIK3CA PIK3R1 PIP4K2A PIP4K2C PIP5K1C PITPNB PJA2 PKIA PKP4
PLA2G12A PLEKHB2 PLEKHM3 PLEKHO2 PLN PLS1 PLSCR4 PLXNA2 PM20D2 PMM2 PMP2 PNISR PNMA1 PNN PODXL POLD3 POLR3A PON2 POT1 POU2F1 POU4F1 PPA1 PPARA PPARG PPIL1
PPIP5K2 PPM1A PPM1D PPP1R15B PPP1R16A PPP2R2A PPP2R5C PPP3CB PPTC7 PREPL PRKAA1 PRKAA2 PRKAR2A PRKAR2B PRKCB PRLR PRMT2IP PRNP PROCR PROSER1 PROSER3 PROX1 PRP4K PRPF40A PRPS2
PRR5L PSAT1 PSD3 PSMG2 PTBP3 PTCH1 PTP4A1 PTPRA PTPRB PTPRE PTTG1IP PXDN QKI QSER1 QSOX1 QTRT2 R3HDM4 RAB11FIP1 RAB11FIP2 RAB12 RAB14 RAB1A RAB21 RAB27B RAB28
RAB30 RAB3GAP1 RAB4A RAB7A RAC1 RACGAP1 RAD21 RAD23B RALBP1 RALGPS2 RAP2A RAP2B RASEF RB1 RBAK RBFOX2 RBM12B RBM14-RBM4 RBM25 RBM27 RBM47 RBMS1 RBMX RBPJ RCBTB1
RCHY1 RCN2 RDH10 RDH11 RERE RETREG1 RETREG3 REV1 RGL1 RGS7BP RHOA RICTOR RIF1 RIMKLB RIMOC1 RIT1 RLIM RMND5A RNASEH2C RNF11 RNF111 RNF135 RNF141 RNF146 RNF4
RNGTT RO60 ROCK1 ROCK2 RPAP3 RPL17-C18orf32 RPS6KA3 RPS6KC1 RRAGB RRM2B RRP15 RSF1 RSKR RSL24D1 RSRC2 RTN3 RUBCNL S100A10 SAE1 SAP30L SATB1 SBNO1 SC5D SCAF11 SCD
SCRN1 SDC4 SDCBP SEC14L1 SEC31A SEC63 SECISBP2L SEL1L SELENOI SELENON SEMA3C SEMA5A SEMA6D SEPTIN10 SEPTIN11 SERINC3 SERP1 SERTM1 SESTD1 SET SETD2 SETD7 SETX SFXN1 SGK1
SGMS1 SH3BP4 SH3PXD2A SHANK2 SHOC2 SIRAL2 SKIC3 SKIL SLAIN2 SLC11A2 SLC12A2 SLC17A5 SLC22A23 SLC23A2 SLC25A3 SLC25A5 SLC29A1 SLC30A1 SLC30A7 SLC35F1 SLC37A3 SLC38A1 SLC39A10 SLC41A2 SLC4A7
SLC5A3 SLC7A11 SLC7A6 SLC8A1 SMAD2 SMC3 SMG1 SND1 SNIP1 SNRPA1 SNX1 SNX10 SNX11 SOD1 SOD2 SP1 SPART SPOPL SPRED1 SPRTN SRD5A1 SREK1 SRGAP3 SRP68 SRSF1
SRSF2 SRSF3 SSX2IP ST6GAL1 STAT1 STAT3 STAU1 STEAP2 STEAP4 STK10 STRN3 STRN4 STT3A STT3B STX11 STX17 STX6 STX7 SUB1 SUCO SUSD6 SYN2 SYNCRIP SYNJ1 SYNM
SYS1 SYT1 TACO1 TACSTD2 TADA1 TAF13 TAF5L TANC2 TAOK1 TARDBP TATDN2 TBC1D14 TBC1D9 TBC1D9B TCEA1 TCEAL3 TCEAL5 TCEAL9 TCIM TEAD1 TEK TENM3 TENT5A TENT5B TET2
TET3 TFDP1 TFPI TGFBR2 TGFBR3 TGOLN2 THAP2 THSD4 TLK1 TM2D1 TM4SF1 TMED5 TMED7 TMEM106B TMEM127 TMEM138 TMEM144 TMEM178B TMEM18 TMEM185B TMEM267 TMEM39A TMEM41A TMEM64 TMEM65
TMTC3 TNFRSF21 TNKS TNPO1 TNRC6A TNS1 TNS3 TOMM20 TOMM22 TOMM6 TP53INP1 TPI1 TPP1 TRAF3 TRAM2 TRAPPC6B TRIM25 TRIM33 TRIP13 TRPS1 TSC1 TSNAX TSPYL4 TSR1 TTC19
TTC3 TTLL7 TUFT1 TULP4 TWIST1 TWSG1 UBA6 UBE2D1 UBE2D2 UBE2G1 UBE2K UBE2Q2 UBN2 UBQLN1 UBR5 UHMK1 UQCR11 URGCP URI1 USF3 USP24 USP32 USP42 USP46 USP53
USP8 USP9X VAMP3 VAPB VBP1 VCL VCPIP1 VEGFA VEZF1 VMA21 VOPP1 VPS13C VPS4B WASF2 WASHC5 WASL WDR26 WDR44 WDR48 WDR6 WDR82 WEE1 WIPF2 WNT5A WSB2
XPO5 YIPF4 YOD1 YPEL2 YTHDF1 YWHAB YWHAH ZBED3 ZBTB10 ZBTB18 ZBTB26 ZBTB41 ZBTB43 ZC2HC1A ZC3H12C ZC3H7B ZC3HAV1 ZCCHC17 ZDHHC23 ZEB1 ZFC3H1 ZFHX3 ZFP91 ZFTRAF1 ZFYVE16
ZFYVE26 ZHX1-C8orf76 ZMAT3 ZMPSTE24 ZMYND11 ZNF148 ZNF189 ZNF197 ZNF207 ZNF236 ZNF24 ZNF264 ZNF274 ZNF275 ZNF280C ZNF281 ZNF362 ZNF460 ZNF506 ZNF507 ZNF521 ZNF529 ZNF571 ZNF584 ZNF627
ZNF652 ZNF655 ZNF697 ZNF746 ZNF776 ZNF92 ZNRF2 ZRANB1 ZSCAN32 ZSWIM6 ZXDB ZYG11B

microRNA: hsa-miR-361-5p
